Organism: Homo sapiens
Source: Harmonizome dataset DisGeNET Gene-Disease Associations
Set type: disease
Association: gene-disease associations curated from genetic association studies
Measurement: genetic association by data aggregation from genome-wide association and other genetic association studies

Genes (7):
JAG1, HES7, MESP2, TBX6, DLL3, RIPPLY2, LFNG

Gene set: Spondylocostal Dysostosis
A dysostosis that results_in abnormal development located_in vertebrae or located_in ribs. The bones of the spine do not develop properly, which causes them to be misshapen and abnormally joined together. (Human Disease Ontology, DOID_0050568)
Link: https://www.disgenet.org/browser/0/1/0/C1837549
